microRNA set: CBX7
Species: Homo sapiens
Database: miEAA, TransmiR Transcription factors precursor

microRNAs (3):
- hsa-mir-4485
- hsa-mir-9-2
- hsa-mir-9-1
